kinase activator activity
Mus musculus, Gene Ontology annotations

Binds to and increases the activity of a kinase, an enzyme which catalyzes of the transfer of a phosphate group, usually from ATP, to a substrate molecule.

Identifier: GO:0019209
Parent terms: is a enzyme activator activity; is a kinase regulator activity
Child terms with annotated genes: protein kinase activator activity (155)
Aspect: molecular function
Evidence codes: IBA biological aspect of ancestor; IDA direct assay; IEA electronic annotation; IMP mutant phenotype; ISA sequence alignment; ISO sequence orthology; ISS sequence or structural similarity

Genes annotated directly (16):
- Tgfbr2 (transforming growth factor, beta receptor II): enables, IDA PMID:16806156
- Atg13 (autophagy related 13): enables, IEA; ISO
- Trem2 (triggering receptor expressed on myeloid cells 2): enables, ISS; IEA; ISO
- Vac14 (Vac14 homolog (S. cerevisiae)): enables, ISA PMID:11889142
- Eef1a1 (eukaryotic translation elongation factor 1 alpha 1): enables, ISS; IEA; ISO
- Rgcc (regulator of cell cycle): enables, ISO
- Itsn1 (intersectin 1 (SH3 domain protein 1A)): enables, IDA PMID:17875942
- Pik3r1 (phosphoinositide-3-kinase regulatory subunit 1): enables, IMP (part of insulin-like growth factor receptor signaling pathway) PMID:11784871; IDA (part of insulin receptor signaling pathway) PMID:7534300; IDA (part of insulin receptor signaling pathway) PMID:7542745; ISO PMID:7504175
- Rab29 (RAB29, member RAS oncogene family): enables, ISO
- Mob1b (MOB kinase activator 1B): enables, ISS; ISO
- Acvr2b (activin receptor IIB): enables, IDA PMID:16806156
- Tab1 (TGF-beta activated kinase 1/MAP3K7 binding protein 1): enables, IMP PMID:12464436; IEA
- Ranbp2 (RAN binding protein 2): enables, IDA (has input Hk1) PMID:17069463
- Bcl10 (B cell leukemia/lymphoma 10): contributes to, ISS; IBA; IEA; ISO
- Lamtor3 (late endosomal/lysosomal adaptor, MAPK and MTOR activator 3): enables, IDA PMID:15263099
- Malt1 (MALT1 paracaspase): contributes to, IEA; ISO

Further genes annotated to more specific terms (151):
Spdya Stap1 Grm5 Areg Rptor Etaa1 Tpx2 Rplp1rt Lgals9 Nek9 Ltf Igf1 Ccnt1 Map3k13 Prkra Spry2 Parp6 Grem1 Cd24a Afap1l2 Efnb2 Fam20a Angpt4 Mnat1 Nbn
Stradb Dazap2 Cab39l Mob2 Pde8a Nrg1 Ccnt2 Ccnd3 Topbp1 Igtp Cnot12 Sav1 Map3k20 Dusp19 Btc Ccnq Cd40lg Ltk Tom1l1 Alkal1 Gprc5c Ccnd1 Taok1 Il6st Bmp7
Fermt2 Prkag2 Tcl1b5 Ccnd2 Gcn1 Mt3 Hbegf Rad50 Ccnyl1 Wnt11 Axin1 Tcl1 Ddx3x Map2k2 Parp16 Bmp2 Vegfa Prkcd Slc27a1 Mapre3 Hmgb1 Cimap3 Samd15 Dbf4 Abi1
Tcl1b1 Rplp1 Ccdc88a Mob1a Iqgap1 Irgm2 Tcl1b4 Gprc5a Mob3c Ngf Calm1 Cks1b Mstn Bmp4 Abl1 Map2k1 Pim1 Igf2 Tcl1b2 Agap2 Map3k12 Gdf2 Cab39 Mlst8 Rhebl1
Fgf13 Erbb3 Acsl1 Gprc5b Daxx Pak2 Mob3a Als2 Ereg Egf Tgfb1 Ccnk Cks2 Epo Wnk1 Dele1 Tcl1b3 Ccny Irgm1 Parp8 Ajuba Nckap1l Insr Ccnb1 P2rx7
Alkal2 Ghrl Ercc6 Adipoq Gprc5d Rictor Strada Dab2ip Htr2a Mob3b Alk Egfr Cdk5r1 Dgkq Calm2 Rheb Pik3ca Mtcp1 Tex24 Stk11 Mapk8ip2 Calm3 Agrn Ccl5 Ghr
Cdk5r2
